microRNA set: hsa00340 Histidine metabolism
Species: Homo sapiens
Database: miEAA, miRWalk Pathways mature

microRNAs (32):
- hsa-miR-9-5p
- hsa-miR-22-3p
- hsa-miR-615-3p
- hsa-miR-148b-3p
- hsa-miR-7-5p
- hsa-miR-26b-5p
- hsa-miR-328-3p
- hsa-miR-145-5p
- hsa-miR-100-5p
- hsa-miR-128-3p
- hsa-miR-27a-3p
- hsa-miR-186-5p
- hsa-miR-124-3p
- hsa-let-7b-5p
- hsa-miR-99b-5p
- hsa-miR-1226-3p
- hsa-miR-192-5p
- hsa-miR-16-5p
- hsa-miR-1-3p
- hsa-let-7a-5p
- hsa-miR-155-5p
- hsa-miR-34a-5p
- hsa-miR-193b-3p
- hsa-miR-484
- hsa-miR-92a-3p
- hsa-miR-335-5p
- hsa-let-7f-5p
- hsa-let-7e-5p
- hsa-miR-497-5p
- hsa-miR-130b-5p
- hsa-miR-375-3p
- hsa-miR-215-5p
